PMC12103066-FEBS-292-2688-s001.pdf-62-ENSG00000184481_FOXO4
Homo sapiens, Harmonizome dataset Rummagene Transcription Factor Associations 2026

Study: PMC12103066
Set type: transcription factor
Association: gene-transcription factor associations from automated text-mining of biomedical literature
Measurement: association by text-mining

Genes (30):
ADORA1, ANK3, AQR, ARL8A, ATL1, CABLES1, CD55, CEP170, CLDN11, COBLL1, COLGALT2, CPOX, EME2, GSPT2, HLA-B, HPSE, HR, NAV3, NOG, PCDHB16, PDK1, PID1, PLXDC2, PPIC, SEMA3E,
TFAP2C, TMC7, TSPAN33, ZNF699, ZNF844
